PMC7426400-Data Sheet 1.docx-19-ARID3A ARID3A
Homo sapiens, Enrichr library Rummagene transcription factors

Study: PMC7426400
Set type: gene sets mined from supplementary tables of open-access papers
Resource: https://rummagene.com/

Genes (12):
- MXI1 (MAX interactor 1, dimerization protein)
- RUNX3 (RUNX family transcription factor 3)
- TAF1L (TATA-box binding protein associated factor 1 like)
- USF2 (upstream transcription factor 2, c-fos interacting)
- IRF1 (interferon regulatory factor 1)
- E2F6 (E2F transcription factor 6)
- NR2C2 (nuclear receptor subfamily 2 group C member 2)
- SREBF1 (sterol regulatory element binding transcription factor 1)
- CEBPD (CCAAT enhancer binding protein delta)
- EZH2 (enhancer of zeste 2 polycomb repressive complex 2 subunit)
- GABPA (GA binding protein transcription factor subunit alpha)
- TAF1 (TATA-box binding protein associated factor 1)
